Organism: Xenopus tropicalis
Source: Gene Ontology annotations
Aspect: biological process
Evidence codes: IBA biological aspect of ancestor

Genes annotated directly: involved in, IBA (9):
dgki, dgkb, dgat2, dgkk, dgka, dgkh, dgkd, dgkz, awat1

Further genes annotated to more specific terms (4):
- dagla
- mogat2.2 (monoacylglycerol O-acyltransferase 2, gene 2)
- mogat1 (monoacylglycerol O-acyltransferase 1)
- daglb

GO term: diacylglycerol metabolic process
The chemical reactions and pathways involving diacylglycerol, a glyceride in which any two of the R groups (positions not specified) are acyl groups while the remaining R group can be either H or an alkyl group.
Identifier: GO:0046339
Synonyms: diacylglycerol metabolism; diglyceride metabolism
Parent terms: is a acylglycerol metabolic process
Child terms with annotated genes: diacylglycerol biosynthetic process (3); diacylglycerol catabolic process (2)
